Term: pyrimidine metabolic disorder
Species: Homo sapiens
Database: DISEASES (Jensen lab), knowledge channel; confidence from 1 to 5
Description: An inherited metabolic disorder involving dysfunction of pyrimidine metabolism.
Identifier: DOID:0050832
Parent terms: is a inherited metabolic disorder
Child terms with annotated genes: dihydropyrimidinase deficiency (1)

Genes annotated directly (1):
- DPYS (dihydropyrimidinase): confidence 5, MedlinePlus
